GO term: negative regulation of osteoclast differentiation
Species: Xenopus laevis
Database: Gene Ontology annotations
Description: Any process that stops, prevents, or reduces the frequency, rate or extent of osteoclast differentiation.
Identifier: GO:0045671
Synonyms: down regulation of osteoclast differentiation; down-regulation of osteoclast differentiation; downregulation of osteoclast differentiation
Parent terms: is a negative regulation of myeloid leukocyte differentiation; is a regulation of osteoclast differentiation
Regulates: negatively regulates osteoclast differentiation
Child terms with annotated genes: negative regulation of osteoclast development (4)
Aspect: biological process
Evidence codes: ISS sequence or structural similarity

Genes annotated directly (2):
- gpr137b.L (G protein-coupled receptor 137B L homeolog): acts upstream of or within, ISS
- tmem178a.S (transmembrane protein 178A S homeolog): acts upstream of or within, ISS

Further genes annotated to more specific terms (4):
- fbxw7.L (F-box and WD repeat domain containing 7 L homeolog)
- fbn1.L (fibrillin 1 L homeolog)
- fbxw7.S (F-box and WD repeat domain containing 7 S homeolog)
- fbn1.S (fibrillin 1 S homeolog)
